Cryptosporidium parvum Iowa II: curated Gene Ontology annotations
Source: UniProt-GOA
Evidence codes: EXP inferred from experiment; IDA direct assay

ATP:ADP antiporter activity (molecular function, GO:0005471)
- cgd8_1210 (ADP/ATP translocase): enables, EXP PMID:33255957

diamine N-acetyltransferase activity (molecular function, GO:0004145)
- SSAT (Diamine acetyltransferase): enables, IDA PMID:17289169

cytoplasm (cellular component, GO:0005737)
- SSAT: located in, IDA PMID:17289169

extracellular region (cellular component, GO:0005576)
- SKSR1 (Virulence factor SKSR1): located in, EXP PMID:40394032

vesicle (cellular component, GO:0031982)
- SKSR1: located in, EXP PMID:40394032
